GO term: fruit morphogenesis
Species: Arabidopsis thaliana
Database: Gene Ontology annotations
Description: The process in which the anatomical structures of a fruit are generated and organized. A fruit is a reproductive body of a seed plant.
Identifier: GO:0048530
Parent terms: is a developmental process involved in reproduction; is a post-embryonic plant morphogenesis; part of fruit development
Aspect: biological process
Evidence codes: IEA electronic annotation; IGI genetic interaction; IMP mutant phenotype

Genes annotated directly (8):
- AN (NAD(P)-binding Rossmann-fold superfamily protein): involved in, IMP PMID:19843316
- ABO1 (IKI3 family protein): acts upstream of or within, IMP PMID:20836892
- GID1C (alpha/beta-Hydrolases superfamily protein): involved in, IGI with GID1A PMID:24961590; IEA
- GOA (GORDITA): acts upstream of or within, IMP PMID:20598091
- AT2G31090 (uncharacterized protein): acts upstream of or within, IMP PMID:26071531
- RHA1: acts upstream of or within, IMP PMID:18381353
- GID1A (alpha/beta-Hydrolases superfamily protein): involved in, IGI with GID1C PMID:24961590; IGI with GID1B PMID:24961590; IMP PMID:24961590; IEA
- GID1B (alpha/beta-Hydrolases superfamily protein): involved in, IGI with GID1A PMID:24961590; IEA
